Organism: Rattus norvegicus
Source: Gene Ontology annotations
Aspect: biological process
Evidence codes: IDA direct assay; IEA electronic annotation; ISO sequence orthology

Genes annotated directly (4):
- Fzd2 (frizzled class receptor 2): involved in, IDA PMID:12471263
- Ror2 (receptor tyrosine kinase-like orphan receptor 2): acts upstream of or within, ISO
- Fzd4 (frizzled class receptor 4): involved in, IEA; ISO
- Wnt5a (Wnt family member 5A): acts upstream of or within, ISO | involved in, ISO

GO term: Wnt signaling pathway, calcium modulating pathway
A type of non-canonical Wnt signaling in which Wnt binding to its receptor on the surface of a target cell leads to an increase in intracellular calcium and activation of protein kinase C (PKC).
Identifier: GO:0007223
Synonyms: Wnt receptor signaling pathway, calcium modulating pathway; Wnt-activated signaling pathway, calcium modulating pathway
Parent terms: is a non-canonical Wnt signaling pathway
